# mmu-miR-3081-5p

Organism: Mus musculus
Source: DIANA-TarBase v9

Targets supported by HITS-CLIP (1):
- Srsf2 (serine and arginine-rich splicing factor 2)
